Muscular Dystrophy, Duchenne
Homo sapiens, Harmonizome dataset CTD Gene-Disease Associations

A muscular dystrophy that has_material_basis_in X-linked disease caused by mutations in the DMD gene found on the X chromosome. It is characterized by rapidly progressing muscle weakness and muscle atrophy initially involving the lower extremities and eventually affecting the whole body. It affects males whereas females can be carriers. The symptoms start before the age of six and may appear at infancy. (Human Disease Ontology, DOID_11723)

Link: http://ctdbase.org/detail.go?type=disease&acc=MESH:D020388
Set type: disease
Association: gene-disease associations by manual literature curation
Measurement: association by literature curation

Genes (6):
DMD, MYF6, POSTN, TGFB1, CCL2, CD4
